Coprocholic acid
Homo sapiens, Harmonizome dataset HMDB Metabolites of Enzymes

Link: http://www.hmdb.ca/metabolites/HMDB00601
Set type: metabolite
Association: protein-metabolite associations by manual literature curation
Measurement: association by literature curation

Genes (9):
- ABCB11 (ATP binding cassette subfamily B member 11)
- ABCC3 (ATP binding cassette subfamily C member 3)
- FABP6 (fatty acid binding protein 6)
- SLC10A1 (solute carrier family 10 member 1)
- SLC10A2 (solute carrier family 10 member 2)
- SLCO1A2 (solute carrier organic anion transporter family member 1A2)
- SLCO1B1 (solute carrier organic anion transporter family member 1B1)
- SLCO1B3 (solute carrier organic anion transporter family member 1B3)
- SLCO4A1 (solute carrier organic anion transporter family member 4A1)
